# positive regulation of spindle assembly

Organism: Caenorhabditis elegans
Source: Gene Ontology annotations
Aspect: biological process
Evidence codes: IMP mutant phenotype

Any process that activates or increases the frequency, rate or extent of spindle assembly.

Genes annotated directly (1):
- zyg-1 (putative serine/threonine-protein kinase zyg-1): involved in, IMP PMID:27689799

Identifier: GO:1905832
Synonyms: positive regulation of bipolar spindle biosynthesis; positive regulation of bipolar spindle formation; positive regulation of spindle biosynthesis; positive regulation of spindle formation; up regulation of bipolar spindle biosynthesis; up regulation of bipolar spindle formation
Parent terms: is a positive regulation of cytoskeleton organization; is a positive regulation of cell cycle process; is a regulation of spindle assembly; is a positive regulation of organelle assembly
Regulates: positively regulates spindle assembly
